Set: TIMM23
Species: Homo sapiens
Database: Harmonizome dataset Pathway Commons Protein-Protein Interactions
Description: translocase of inner mitochondrial membrane 23 homolog (yeast). The protein encoded by this gene is part of a complex located in the inner mitochondrial membrane that mediates the transport of transit peptide-containing proteins across the membrane. Multiple transcript variants, one protein-coding and others not protein-coding, have been found for this gene. [provided by RefSeq, Jul 2012] (NCBI Entrez Gene Database, 100287932)
Link: http://www.ncbi.nlm.nih.gov/gene/100287932
Set type: interacting protein
Association: protein-protein associations from low-throughput or high-throughput protein-protein interaction data
Measurement: association by data aggregation

Genes (466):
AASDHPPT ABHD12 ABRAXAS1 ABRAXAS2 ACOT8 ACTB ADRM1 AFG3L2 AGK AIFM1 AKAP8L ALG1 ALYREF AP1G1 ARCN1 ARF4 ARL8A ASPH ATAD1 ATP1A1 ATP1B3 ATP2A2 ATP5F1A ATP5F1C ATP5F1D
ATP5MF ATP5MG ATP5MK ATP5PB ATP5PD ATP5PF ATP5PO ATXN10 ATXN2L AUP1 AURKB BABAM1 BABAM2 BAG2 BAX BCAP31 BRCC3 BRF2 BSG BZW1 C1QBP C3 CAD CALM1 CANX
CCDC124 CCDC47 CCDC85C CCT2 CCT3 CCT4 CCT5 CCT6A CCT7 CDC42EP1 CDIPT CEPT1 CFL1 CHCHD3 CHCHD6 CHD4 CHP1 CLN6 CLPB CLPP CLPX CLTA COA1 COA3 COPA
COPB1 COPG2 COX17 COX4I1 COX5A COX6C COXFA4 CPT2 CSE1L CYB5B CYB5R3 DAD1 DARS1 DDB1 DDOST DDX39A DDX6 DHCR7 DHRS7 DHRS7B DIS3 DNAJA1 DNAJA2 DNAJA4 DNAJB1
DNAJB11 DNAJC11 DNAJC7 DPM1 ECPAS EEF1B2 EEF1G EEF2 EIF2S1 EIF3B EIF3H EIF3I EIF4A1 ELOB ELOC EMD EPHX1 EPRS1 ERLIN2 ERP44 ESYT2 FAF2 FAM162A FAM186B FANCD2
FANCI FAR1 FBXO6 FKBP8 FOXK1 FOXK2 FXN GANAB GATAD2A GCDH GCN1 GID8 GIGYF1 GLUD1 GMPS GNAL GNB3 GPT2 GSTK1 GTF3C1 GTF3C3 GTF3C5 GTF3C6 HACD3 HADHA
HADHB HAX1 HEATR1 HIGD1A HM13 HNRNPD HNRNPDL HNRNPF HNRNPH1 HNRNPK HNRNPM HSCB HSD17B12 HSP90AA1 HSP90AB1 HSPA4 HSPA4L HSPA6 HSPBP1 HSPD1 HSPH1 HUWE1 HYOU1 IARS1 IFIH1
IMMT IMPDH2 IPO7 IRAK1 IRS4 KDELR2 KPNA2 KPNB1 KRTCAP2 LAGE3 LAMP1 LARS1 LETM1 LMAN1 LMAN2 LRPPRC LRRC47 LYPLAL1 LZTR1 M6PR MAD2L1 MAGED1 MAGED2 MAIP1 MARS1
MAT2A MBD3 MELK MGME1 MICOS13 MICU1 MIMS1 MLF2 MLLT11 MMS19 MRPL53 MTA1 MTA2 MTHFD2 NAP1L1 NDUFA13 NDUFA5 NDUFA8 NDUFAF3 NDUFAF4 NDUFB8 NDUFS3 NDUFS7 NIPSNAP1 NOMO3
NSF NUCLEOLIN NUP205 NUP93 OSBPL8 OSGEP PABPC1 PARK7 PARP1 PBDC1 PCBP1 PCBP2 PCNA PCYOX1 PDHA1 PELO PGRMC1 PGRMC2 PHB1 PHB2 PHGDH PI4KA PINK1 PLK1 PMPCA
PMPCB PNKD POLDIP2 POLR2H PPP2CA PPP2CB PPP2R1A PPP2R1B PPP2R5C PPP2R5E PPP6C PPP6R3 PRDX5 PRKAG1 PRKDC PRPF8 PSMA4 PSMC2 PSMC5 PSMD2 PSMD3 PSMD6 PTP4A3 PTRH2 RAB10
RAB11A RAB14 RAB1B RAB21 RAB5C RAB6A RAB7A RAD23A RANBP1 RANBP9 RANGAP1 RARS1 RBBP4 RBBP7 RCN2 RFC3 RFT1 RHBDD2 RPL12 RPL13 RPL15 RPL17 RPL18 RPL19 RPL21
RPL22 RPL23 RPL23A RPL24 RPL26 RPL27 RPL29 RPL3 RPL31 RPL35 RPL36 RPL4 RPL5 RPL6 RPL7 RPL8 RPLP0 RPLP1 RPLP2 RPN1 RPN2 RPS14 RPS27 RPS28 RPS3A
RPS4X RPS6 RPS7 RPSA RUVBL1 RUVBL2 S100A11 SACM1L SCAMP3 SCO2 SDF2L1 SDF4 SDHA SEC22B SEC61A1 SEC61B SERBP1 SF3B3 SFXN1 SFXN4 SHMT2 SKP1 SLC16A1 SLC1A5 SLC25A1
SLC25A10 SLC25A11 SLC25A12 SLC25A13 SLC25A18 SLC25A19 SLC25A21 SLC25A22 SLC25A3 SLC25A33 SLC25A4 SLC25A5 SLC25A6 SLC2A1 SLC37A4 SLC39A7 SLC3A2 SLC7A5 SLIRP SMC3 SMC4 SNRPF SPTLC1 SRPRB SRSF2
SSR1 SSR3 SSR4 ST13 STAT1 STAT2 STAT3 STIP1 STOML2 STT3A STUB1 SUMO2 SV2A SYNGR1 SYNJ2BP TAGLN2 TARS2 TCP1 TECR TFRC THOC2 TIMM10 TIMM13 TIMM17A TIMM17B
TIMM21 TIMM44 TIMM50 TIMMDC1 TM9SF2 TMED10 TMED2 TMEM109 TMEM205 TMEM33 TMPO TMX1 TNKS TNPO2 TNPO3 TNS2 TOMM20 TOMM22 TOMM70 TP53 TRAFD1 TRAP1 TRIM28 TTC1 TUBA1A
TUBA1B TUBA1C TUBB TUBB2A TUBB2B TUBB3 TUBB4A TUBB4B TUBB6 TXN UBC UBE2C UBE2S UBXN1 UFL1 UGGT2 UIMC1 UQCRC1 UQCRC2 USP7 VAMP3 VAPA VAT1 VCP VDAC1
VDAC2 VIM VPS4A VPS4B WDR6 XPO1 XPO5 XPOT XRCC5 XRCC6 YBX1 YWHAB YWHAE YWHAZ ZMPSTE24 ZNG1F
